learning or memory
Canis lupus familiaris, Gene Ontology annotations

The acquisition and processing of information and/or the storage and retrieval of this information over time.

Identifier: GO:0007611
Parent terms: is a behavior; is a cognition
Child terms with annotated genes: learning (32); memory (30); learned vocalization behavior or vocal learning (6)
Aspect: biological process
Evidence codes: IEA electronic annotation; ISS sequence or structural similarity

Genes annotated directly (2):
- CLN3 (CLN3 lysosomal/endosomal transmembrane protein, battenin): involved in, IEA; ISS
- BGLAP (bone gamma-carboxyglutamate protein): involved in, ISS

Genes annotated directly: involved in, IEA (10):
- AGER (advanced glycosylation end-product specific receptor)
- APP (amyloid beta precursor protein)
- B2M (beta-2-microglobulin)
- CHRNA7 (cholinergic receptor nicotinic alpha 7 subunit)
- EP300 (E1A binding protein p300)
- EPHB2 (EPH receptor B2)
- GATM (glycine amidinotransferase)
- GRIN2A (glutamate ionotropic receptor NMDA type subunit 2A)
- PRNP (prion protein)
- PSEN1 (presenilin 1)

Further genes annotated to more specific terms (50):
SHANK3, A0A8I3PVD2, SYNPO, CALB1, NFATC4, CHRD, HTT, KLK8, JPH3, ATAD1, DRD2, NOG, TAFA2, SHANK1, ADCY3, FOXB1, LRG1, ARC, TIFAB, CNTNAP2, SLC8A3, NEUROG1, PLN, GP1BA, ATXN1L,
CAMK4, CUX2, FOXO6, CIC, RAPGEF3, ATXN1, STRA6, GPR88, LGMN, EGR1, PLCB1, EIF4EBP2, SLC1A1, NRXN2, NRXN3, EN1, CLSTN2, MAPK8IP2, SYT11, BRSK1, CPEB3, SHANK2, NPAS4, APOE, CHRNB2
